Organism: Homo sapiens
Source: Harmonizome dataset Pathway Commons Protein-Protein Interactions
Set type: interacting protein
Association: protein-protein associations from low-throughput or high-throughput protein-protein interaction data
Measurement: association by data aggregation

Genes (176):
GRK3 SYNJ1 PTPRF LAMTOR5 PTPN18 EPHB6 PTK2B PTPN11 PDPK1 TERF1 MAP4K3 BARD1 PAK1 PIK3R3 C8orf33 ELMO2 SLC25A13 WIPF2 PIK3AP1 UBC PPFIA1 ARAP1 GRK5 DIAPH1 GAREM1
FGD6 GAREM2 ODR4 PTPRZ1 MAP4K5 EGFR YWHAE FBXO28 YWHAH CSRP1 HGS ASAP2 PIK3CB NCKAP1 TSG101 YWHAB FAU RBBP6 TEC FRS2 AGER PPP1CA SNX6 ASAP1 PPP5C
BCR PCLO TAB1 HAP1 KIRREL1 SLAIN2 YWHAG GAB1 PIK3CA WIPF3 SOS2 RADIL IRS4 EPHB3 DOCK5 PTPN12 HMOX2 DDX24 PAK3 EPHB2 EPHB4 PMF1 NCK2 SOS1 DNM2
SH2D5 ARF6 TTYH2 CAMK2A SH3PXD2A GAB2 WDR6 SNRPA WDR77 MYL12A PTPRJ CDC42 RAN EFNB2 GRB2 TXNDC9 ARHGAP12 INPPL1 GRIP2 WIPF1 ENTR1 EIF6 SRC CBLB GRK6
TGFB1I1 STAMBP SNX18 RIF1 PPFIA3 PAK2 WASL SRRT HTT PPFIA4 PSTPIP2 HUNK SLC25A6 CBL RAC1 DOCK4 EFNB3 GRK2 SH3PXD2B PIK3R2 IGF2BP1 MAN2A2 EPHB1 KHDRBS1 SLC25A5
PPP1CC NEK2 SUMO1 NEDD8 CEP126 VAV3 SIRPA ERC2 WDR44 PTK2 IRS1 RGS2 HACD3 CHD3 SPINDOC PIK3C2B ELAVL1 YWHAQ PPFIA2 ERRFI1 ITGB3BP GIT2 MYCBP EPS15L1 FYN
PLCG1 KIF1A ARHGEF6 CFAP263 YWHAZ LRIF1 WDR33 SCRIB CTTN PRKD3 PIK3R1 CD2AP TRIB3 DNM1 NRF1 NISCH PFDN1 PPM1B SHC1 PXN IRS2 ARHGEF7 EFNB1 DNM3 ARHGAP20
CSK

Gene set: GIT1
G protein-coupled receptor kinase interacting ArfGAP 1.  (NCBI Entrez Gene Database, 28964)
Link: http://www.ncbi.nlm.nih.gov/gene/28964
